Organism: Homo sapiens
Source: DisGeNET, all sources
Class: Disease or Syndrome

Score 0.3 or more (2):
- AVP (arginine vasopressin)
- POMC (proopiomelanocortin)

Score 0.1 to 0.3 (35):
- HAS2 (hyaluronan synthase 2)
- WFS1 (wolframin ER transmembrane glycoprotein)
- AVPR2 (arginine vasopressin receptor 2)
- CISD2 (CDGSH iron sulfur domain 2)
- PRPS1 (phosphoribosyl pyrophosphate synthetase 1)
- AKT1 (AKT serine/threonine kinase 1)
- ALX3 (ALX homeobox 3)
- CTLA4 (cytotoxic T-lymphocyte associated protein 4)
- FGFR1 (fibroblast growth factor receptor 1)
- GLA (galactosidase alpha)
- HLA-DPA1 (major histocompatibility complex, class II, DP alpha 1)
- HLA-DPB1 (major histocompatibility complex, class II, DP beta 1)
- HLA-DRB1 (major histocompatibility complex, class II, DR beta 1)
- OCRL (OCRL inositol polyphosphate-5-phosphatase)
- OTX2 (orthodenticle homeobox 2)
- PRTN3 (proteinase 3)
- PTEN (phosphatase and tensin homolog)
- ROBO1 (roundabout guidance receptor 1)
- SIX3 (SIX homeobox 3)
- SOX2 (SRY-box transcription factor 2)
- SOX3 (SRY-box transcription factor 3)
- ALMS1 (ALMS1 centrosome and basal body associated protein)
- MATN4 (matrilin 4)
- HESX1 (HESX homeobox 1)
- ARNT2 (aryl hydrocarbon receptor nuclear translocator 2)
- GPR161 (G protein-coupled receptor 161)
- PTPN22 (protein tyrosine phosphatase non-receptor type 22)
- CDON (cell adhesion associated, oncogene regulated)
- WDR11 (WD repeat domain 11)
- BTNL2 (butyrophilin like 2)
- RALGAPB (Ral GTPase activating protein non-catalytic subunit beta)
- SLC52A2 (solute carrier family 52 member 2)
- LHX4 (LIM homeobox 4)
- SLC52A3 (solute carrier family 52 member 3)
- PROKR2 (prokineticin receptor 2)

Score below 0.1, mostly text-mined (20):
- AQP2 (aquaporin 2)
- CSF2 (colony stimulating factor 2)
- GH1 (growth hormone 1)
- LAMC2 (laminin subunit gamma 2)
- APP (amyloid beta precursor protein)
- LNPEP (leucyl and cystinyl aminopeptidase)
- PCSK1 (proprotein convertase subtilisin/kexin type 1)
- UBB (ubiquitin B)
- ERBB2 (erb-b2 receptor tyrosine kinase 2)
- GLB1 (galactosidase beta 1)
- IGF1 (insulin like growth factor 1)
- KCNJ5 (potassium inwardly rectifying channel subfamily J member 5)
- LEPR (leptin receptor)
- PGR (progesterone receptor)
- MAP2K7 (mitogen-activated protein kinase kinase 7)
- SOD1 (superoxide dismutase 1)
- TP53 (tumor protein p53)
- ATP6AP2 (ATPase H+ transporting accessory protein 2)
- SIRT1 (sirtuin 1)
- ENDOV (endonuclease V)

Disease: Diabetes Insipidus
UMLS: C0011848
